Organism: Mus musculus
Source: Enrichr library KOMP2 Mouse Phenotypes 2022
Set type: genes associated with a phenotype
Resource: https://www.mousephenotype.org/

Genes (254):
Abcd3, Abhd16a, Acbd5, Acvr1c, Adpgk, Adprs, Afap1l2, Agl, Ago1, Agtr2, Akap9, Ankrd9, Ap4e1, Aqp1, Arhgef4, Arid4b, Arl4d, Arpc2, Arsj, Asb2, Tat, Atp6v0a1, Atp8b1, Bhmt, Bscl2,
Cacna2d2, Camkmt, Cand2, Cbx6, Ccdc122, Ccnd2, Cd300lg, Cdh23, Cfap161, Chn1, Chst10, Chsy3, Cibar1, Cidec, Ckb, Clcnkb, Clec3a, Cln6, Clpp, Cnot7, Col1a2, Col4a5, Copb2, Cpap, Crybg1,
Csmd3, Ctdspl2, Cyb5d1, Cybc1, Cyp27b1, Dazap1, Dbn1, Dclk2, Dcun1d3, Ddx51, Dennd5b, Dip2b, Dipk1a, Dlg2, Dlg4, Dlgap4, Dmd, Dnase1l2, Dock9, Duoxa2, Dus2, Dusp1, Dync1i2, Dynlrb2, Efr3b,
Eif2ak1, Eif4e3, Elmod1, Emx1, Entpd1, Entpd6, Eps15l1, Erlec1, Esco1, Exoc3, Fam120a, Fam163a, Foxj3, Gabra2, Galnt18, Gas2l2, Gdap2, Gkn2, Gngt2, Gpld1, Gpr22, Gpr65, Grik1, Gsk3a, Gulp1,
Hbs1l, Hgsnat, Hook3, Hs3st3a1, Hsd17b1, Hspbap1, Htr1b, Ide, Idh3a, Il12rb1, Ino80d, Iqcb1, Ivl, Izumo1r, Jmjd4, Kazn, Kcne1, Kif21b, Kmt5b, Krtap17-1, Ldha, Leprot, Lingo2, Lmod3, Lrig1,
Lst1, Ltbp1, Mep1a, Mettl24, Mgme1, Mgrn1, Micu3, Mid1, Miga2, Mlx, Mturn, Myl3, Myo6, Naa10, Nadk, Natd1, Nbas, Ncoa1, Neurl4, Nhp2, Npepps, Nptn, Nr1d1, Nrxn1, Nrxn2,
Nup62, Nutm1, Ogdh, Orc1, Osbpl3, Pbx3, Pcdh18, Pde1a, Pex3, Pfkm, Pfn1, Phf20l1, Phf5a, Pitpnc1, Pitpnm1, Plb1, Plcb4, Plekhm1, Pmel, Polb, Popdc1, Prdm10, Prdm4, Pstpip2, Ptprd,
Rad18, Rcan1, Rep15, Retreg3, Rhobtb3, Rnf10, Rnf43, Sag, Rrbp1, Rreb1, Rspo1, Cabp1, Safb2, Scarb2, Sec23a, Sec24a, Secisbp2l, Setd1a, Setd1b, Sgms1, Sgsh, Shisa7, Sik1, Sik3, Gda,
Slc25a21, Slc25a30, Slc29a1, Slc29a3, Slc38a10, Slc51b, Slc52a2, Slc5a7, Snap47, Sptbn1, Ssbp2, Ssh2, St18, Stard5, Stk32c, Sufu, Supt7l, Susd6, Syne2, Tcf7l2, Tenm4, Tex261, Tfap4, Thra, Tial1,
Timm50, Tmc6, Tmem198, Tmem248, Tmem260, Tmem72, Tmprss15, Tnik, Tnk1, Tnks, Tnni2, Trafd1, Trim29, Trim66, Twf1, Twist1, Ush1c, Usp15, Usp3, Usp31, Vcf1, Vil1, Vopp1, Vsig4, Ydjc,
Zbtb16, Zhx3, Zmynd8, Znfx1

Set: Decreased Total Body Fat Amount (MP:0010025)
